# HRS1 binding targets

Organism: Arabidopsis thaliana
Source: Plant Cistrome DAP-seq (O'Malley et al. 2016)
Assay: DAP-seq on native, methylated leaf genomic DNA
Peaks: 883
Target rule: peak summit from 1,000 bp upstream to 200 bp downstream of the gene start

Genes with a peak near their start (276):
HBP5 NRAMP2 AT2G22030 PAP11 AT3G25720 AT5G36228 FBA2 AT4G23000 RNS1 ftsh3 NUDX23 LIS AT4G30830 PEPR1 BSMT1 AT2G45250 AT1G34070 AT2G16592 AT1G50110 ALN AMT1;4 CDT1B AREB3 CEN2 AT4G13030
AT3G53840 AT1G68180 AT5G64541 AT1G34042 FAP2 ECH2 AT1G68670 AT1G25550 BAM1 AT3G63320 TRM34 AT2G46490 AT4G11440 AT1G32020 SMP2 AT4G30240 AT3G27860 U2AF35B PP2-B1 ENODL16 AT1G49590 PIN1AT AT5G37430 SPHK1 AGL105
AT1G52780 AT3G01572 BZIP53 AMT1;5 AT1G26580 AT5G03030 AT1G13360 EXPA2 DUR3 AT3G05540 AT5G37670 AT4G20290 GLU2 AT1G53030 AGL101 LACS6 AT3G16432 SPS1F PFD3 AT5G66940 AT3G01570 AT3G01060 EDA35 GolS3 AT1G12938
AT5G03420 RER1B AT1G50410 AT1G59725 UMAMIT38 AT2G29820 AGT2 ZW18 CKA3 OEP16-3 AT1G34060 UBP8 AT5G38180 VPS28-1 AT3G14205 AT1G76640 EIF4B2 AT5G38396 AT2G24370 OPT2 TIM23-2 EML1 AT2G11891 GDCH AT4G33770
AT5G45020 AT5G41614 VSP2 DGD2 PFA-DSP4 AT1G73660 AT3G22970 AT2G24390 AT3G15630 AT3G16840 CBL1 AT4G10160 NRT1.8 SMAP2 AT1G08005 AT1G26200 AT4G38980 AT2G33550 AT1G30300 PHT1;5 AT5G38990 AT3G53580 AT5G18320 AT5G01320 BMY3
SBH1 SAG24 MIR827 THE1 AT2G17710 GATA10 AT3G44820 AT5G24070 AT3G44006 AT1G67780 AT5G11600 AT3G50210 AT1G32010 AT3G62422 CPSF160 AT5G42610 FLA20 NF-YA5 AT3G12850 RPS2 LHCA4 SRG3 AT3G12860 AT1G60370 AT1G66450
AT3G44510 AT1G55700 AT5G06890 ERF1-3 AT2G31010 AT2G17140 AT2G08986 AT1G30290 AT5G59610 TOC132 ESK1 AT3G32180 IDH2 FC1 AT2G33710 MGD2 bZIP5 AT5G45560 ARF17 AT5G41860 AT3G21790 KUP3 VDAC2 AFR AT2G46930
AT1G55750 AT4G17612 ERF1 AT2G01023 SPX1 GLN1;4 FBA8 AT1G06240 PUP4 CYP709B1 AT2G36053 PHF1 ARP AT4G19520 OTP82 PS2 AT5G23640 AT4G11750 UKL2 DGAT2 AT5G49500 MYB12 AT3G13150 AT2G39500 AT3G08750
AT1G74929 AT1G70790 TGG3 AT5G37890 DNF DSS1(V) LBD35 AT5G64710 AT4G17960 AT5G51650 AT4G13840 LCR17 AT5G63120 AT5G17340 AT1G04300 IDN2 AT1G64370 AT1G30920 RLK902 AT2G01275 AT5G63690 AT5G07710 MGDC AT1G51610 AT3G17410
AT1G30880 ARF6 OPT1 AT2G39490 AT1G27710 AT3G19970 SCPL43 PPCK2 AT1G15120 SPP PGIP2 AT2G37880 OPT9 AT1G44542 UPL6 AT2G23070 MIND AT2G24380 AT5G44690 AT5G64735 AT1G16445 SYP81 DCAF1 AT4G21630 AT4G02840
AT5G06670 AT3G22968 LOH1 AT2G22620 LZF1 AT1G67350 GDPD3 CXE5 AT2G29810 AT5G23650 AT3G02650 AT1G70030 AT2G31005 AT3G26616 AT5G37420 AT3G12915 AT2G16595 NF-YA7 ABCG17 AT1G07520 AT4G38340 AT5G37667 AT5G63130 AT5G62730 AT3G59300
AT3G03610

Family: G2like
GEO sample: GSM1925303
